# proton-transporting ATP synthase activity, rotational mechanism

Organism: Xenopus tropicalis
Source: Gene Ontology annotations
Aspect: molecular function
Evidence codes: IBA biological aspect of ancestor; IEA electronic annotation

Enables the synthesis of ATP from ADP and phosphate by the transfer of protons from one side of a membrane to the other by a rotational mechanism driven by a gradient according to the reaction: ADP + phosphate + 5 H+(out) => ATP + H2O + 4 H+(in).

Genes annotated directly (1):
- atp5f1e (ATP synthase F1 subunit epsilon): enables, IEA

Genes annotated directly: enables, IEA | contributes to, IBA (5):
- atp5f1a (ATP synthase F1 subunit alpha)
- atp5f1b (ATP synthase F1 subunit beta)
- atp5f1c (ATP synthase F1 subunit gamma)
- atp5f1d (ATP synthase F1 subunit delta)
- atp5po (ATP synthase peripheral stalk subunit OSCP)

Genes annotated directly: contributes to, IBA (6):
atp5me, atp5mf, atp5pb, atp5pd, ATP6, mtnap1

Identifier: GO:0046933
Synonyms: hydrogen ion transporting ATP synthase activity, rotational mechanism
Parent terms: is a proton channel activity; is a ligase activity
